multicellular organismal response to stress
Homo sapiens, Harmonizome dataset GO Biological Process Annotations 2015

Any process that results in a change in state or activity of a multicellular organism (in terms of movement, secretion, enzyme production, gene expression, etc.) as a result of a stimulus indicating the organism is under stress. The stress is usually, but not necessarily, exogenous (e.g. temperature, humidity, ionizing radiation). (Gene Ontology, GO_0033555)

Link: http://amigo.geneontology.org/amigo/term/GO:0033555
Set type: biological process

Genes (54):
- IDO1 (indoleamine 2,3-dioxygenase 1)
- SLC6A2 (solute carrier family 6 member 2)
- RELN (reelin)
- TAC1 (tachykinin precursor 1)
- DBI (diazepam binding inhibitor, acyl-CoA binding protein)
- TRPA1 (transient receptor potential cation channel subfamily A member 1)
- MAPK8IP2 (mitogen-activated protein kinase 8 interacting protein 2)
- LGALS1 (galectin 1)
- RET (ret proto-oncogene)
- BDNF (brain derived neurotrophic factor)
- FBXL20 (F-box and leucine rich repeat protein 20)
- BCL2 (BCL2 apoptosis regulator)
- DRD1 (dopamine receptor D1)
- PTEN (phosphatase and tensin homolog)
- UCN (urocortin)
- CALCA (calcitonin related polypeptide alpha)
- DRD4 (dopamine receptor D4)
- HTR1A (5-hydroxytryptamine receptor 1A)
- HTR2C (5-hydroxytryptamine receptor 2C)
- NR4A2 (nuclear receptor subfamily 4 group A member 2)
- EDNRB (endothelin receptor type B)
- DBH (dopamine beta-hydroxylase)
- ALS2 (alsin Rho guanine nucleotide exchange factor ALS2)
- NPY2R (neuropeptide Y receptor Y2)
- GRIN2B (glutamate ionotropic receptor NMDA type subunit 2B)
- MECP2 (methyl-CpG binding protein 2)
- VDAC1 (voltage dependent anion channel 1)
- GRIK2 (glutamate ionotropic receptor kainate type subunit 2)
- GJA4 (gap junction protein alpha 4)
- ADRA2A (adrenoceptor alpha 2A)
- GRM7 (glutamate metabotropic receptor 7)
- GNG7 (G protein subunit gamma 7)
- PRKCG (protein kinase C gamma)
- ADRB1 (adrenoceptor beta 1)
- PDE8B (phosphodiesterase 8B)
- NOS1 (nitric oxide synthase 1)
- ADCYAP1 (adenylate cyclase activating polypeptide 1)
- USP46 (ubiquitin specific peptidase 46)
- HDAC5 (histone deacetylase 5)
- NMUR2 (neuromedin U receptor 2)
- DEAF1 (DEAF1 transcription factor)
- MDK (midkine)
- PPP3CA (protein phosphatase 3 catalytic subunit alpha)
- PENK (proenkephalin)
- NEUROD2 (neuronal differentiation 2)
- ADCYAP1R1 (ADCYAP receptor type I)
- CRH (corticotropin releasing hormone)
- GCH1 (GTP cyclohydrolase 1)
- GABRA5 (gamma-aminobutyric acid type A receptor subunit alpha5)
- COMT (catechol-O-methyltransferase)
- CACNA1B (calcium voltage-gated channel subunit alpha1 B)
- CCK (cholecystokinin)
- NR2E1 (nuclear receptor subfamily 2 group E member 1)
- CRHR1 (corticotropin releasing hormone receptor 1)
